Organism: Homo sapiens
Source: MSigDB 2026.2.Hs, KEGG legacy pathways

Members (17):
CEL, CYP27B1, CYP51A1, DHCR24, DHCR7, EBP, FDFT1, HSD17B7, LIPA, LSS, MSMO1, NSDHL, SC5D, SOAT1, SOAT2, SQLE, TM7SF2

Set: KEGG_STEROID_BIOSYNTHESIS
Steroid biosynthesis
Exact source: hsa00100
